# cell division

Organism: Rattus norvegicus
Source: Gene Ontology annotations
Aspect: biological process
Evidence codes: IBA biological aspect of ancestor; IEA electronic annotation; ISO sequence orthology; ISS sequence or structural similarity

The process resulting in division and partitioning of components of a cell to form more cells; may or may not be accompanied by the physical separation of a cell into distinct, individually membrane-bounded daughter cells.

Genes annotated directly (15):
- Anapc7 (anaphase promoting complex subunit 7): involved in, IBA
- Birc5 (baculoviral IAP repeat-containing 5): involved in, ISS; ISO
- Cdc27 (cell division cycle 27): involved in, IBA
- Chmp1a (charged multivesicular body protein 1A): involved in, IEA; ISO
- Chmp1b (charged multivesicular body protein 1B): involved in, ISO
- Gnai1 (G protein subunit alpha i1): involved in, ISS; ISO
- Gnai2 (G protein subunit alpha i2): involved in, ISS; IEA; ISO
- Gnai3 (G protein subunit alpha i3): involved in, ISS; ISO
- Ist1 (IST1 factor associated with ESCRT-III): involved in, IEA; ISO
- Kif14 (kinesin family member 14): involved in, IEA; ISO
- Klhl22 (kelch-like family member 22): involved in, IEA; ISS; ISO
- Rgs14 (regulator of G-protein signaling 14): involved in, ISS; IBA; IEA; ISO
- Spart (spartin): involved in, IBA; IEA; ISO
- Ssna1 (SS nuclear autoantigen 1): involved in, ISO
- Vps4a (vacuolar protein sorting 4 homolog A): involved in, ISO

Genes annotated directly: involved in, IEA (9):
Cdc6, Dsn1, Knl1, Lzts2, Septin2, Ska1, Ska2, Ska2l1, Spag5

Genes annotated directly: acts upstream of or within, ISO (5):
- Clasp1 (cytoplasmic linker associated protein 1)
- Rb1 (RB transcriptional corepressor 1)
- Map4 (microtubule-associated protein 4)
- Spag6l (sperm associated antigen 6-like)
- Ckap2l (cytoskeleton associated protein 2-like)

Further genes annotated to more specific terms (177):
Topaz1, Tpra1, Ulk4, Bbs4, Thoc2, Septin5, Pou3f3, Nanog, Dct, Actr2, Apc, Plec, Racgap1, Fgfr2, Kif4a, Washc1, Usp8, Stambp, Akna, Iqgap2, Arf1, Septin9, Cep55, Ckap2, Daxx,
Septin1, Stmn1, Chmp7, Fzd7, Tead3, Spata22, Ext1, Anln, Chmp2a, Rhob, Gdf9, Aspm, Vangl2, Dicer1, Numbl, Arhgef2, Stx2, Anlnl1, Zfyve19, Pik3cb, Thoc5, Chmp4c, Lif, LOC102551813, Myh10,
Axdnd1, Snx33, Cul7, Mitd1, Cox6b2, Cenpv, Incenp, Tgfb2, Tle6, Dppa3l2, Cfl1, Chmp3, Ndufs6, Gulp1, Aurkb, Rock1, Nusap1, Fut9, Arl3, Samd9l, Unc119, Efhc1, Ing2, Mtmr4, LOC120096971,
Snx18, Rhoc, Kif23, Map9, Nr5a2, Spire2, Septin8, Abcg2, Ect2, Shcbp1l, Wwtr1, Ube2m, Rab35, Cntrob, Cul3, Actr3, Zfp36l2, Sox5, Cenpa, Notch1, Washc5, Gnl3, Chmp6, Ank3, Kif20a,
Rock2, Esrrb, Top2a, Orc4, LOC120096627, Septin12, Vps4b, Ercc2, Mtmr3, Insc, Chmp4b, Cdkn2a, Rbpms, Spire1, Alkbh4, Septin6, Etv5, Septin11, Luzp1, Mei1, Anxa11, Septin4, Stra8, Fmn2, Chmp2b,
Jtb, Sptbn1, Iqgap3, Cit, Zfyve26, Tdrd12, Sapcd2, Ythdf2, Pofut3, Pdcd6ip, Septin3, Tp63, Numb, LOC134486429, Dock7, Padi6, Myb, Tial1, Bmi1, Plk1, Top1, Rtkn, Dppa3l4, Septin10, Spast,
Dppa3, Myh9, Fgfr1, Golga2, Trim36, Pou3f2, Wnt7a, Rab10, Rasa1, Hoxb4, Mos, Son, Dixdc1, Lef1, Pafah1b1, Dctn3l1, Wnt3a, Snx9, Septin14, Fgf13, Septin7, Rhoa, Fubp1, Chmp5, Dctn3,
Klhdc8b, Brip1

Identifier: GO:0051301
Parent terms: is a cellular process
Child terms with annotated genes: cytokinesis (108); spermatogonial cell division (5); asymmetric cell division (16); epidermal cell division (1); stem cell division (33); forebrain ventricular zone progenitor cell division (6); embryonic cleavage (16); spermatocyte division (3); neuroblast division (15); symmetric cell division (1)
